Organism: Saccharomyces cerevisiae S288C
Source: Gene Ontology annotations
Aspect: molecular function
Evidence codes: IBA biological aspect of ancestor

Genes annotated directly (1):
- MLC2 (Mlc2p): enables, IBA

Further genes annotated to more specific terms (5):
- BBC1 (Bbc1p)
- BNI5 (Bni5p)
- HOF1 (formin-binding protein HOF1)
- IQG1 (Iqg1p)
- MLC1 (Mlc1p)

GO term: myosin heavy chain binding
Binding to a heavy chain of a myosin complex.
Identifier: GO:0032036
Parent terms: is a myosin binding
Child terms with annotated genes: myosin tail binding (2); myosin I heavy chain binding (1); myosin II heavy chain binding (5)
